# cardiac vascular smooth muscle cell development

Organism: Gallus gallus
Source: Gene Ontology annotations
Aspect: biological process
Evidence codes: IEA electronic annotation

The process whose specific outcome is the progression of a cardiac vascular smooth muscle cell over time, from its formation to the mature state.

Genes annotated directly (1):
- NOTCH1 (notch 1): involved in, IEA

Identifier: GO:0060948
Synonyms: heart vascular smooth muscle cell development
Parent terms: is a cardiac cell development; is a vascular associated smooth muscle cell development; part of cardiac vascular smooth muscle cell differentiation
